positive regulation of vascular associated smooth muscle cell dedifferentiation
Homo sapiens, Gene Ontology annotations

Any process that activates or increases the frequency, rate or extent of vascular smooth muscle cell dedifferentiation.

Identifier: GO:1905176
Synonyms: positive regulation of vascular smooth muscle cell dedifferentiation; up regulation of vascular smooth muscle cell dedifferentiation; up-regulation of vascular smooth muscle cell dedifferentiation; upregulation of vascular smooth muscle cell dedifferentiation
Parent terms: is a positive regulation of cellular process; is a positive regulation of developmental process; is a regulation of vascular associated smooth muscle cell dedifferentiation
Regulates: positively regulates vascular associated smooth muscle cell dedifferentiation
Aspect: biological process
Evidence codes: IDA direct assay; IMP mutant phenotype

Genes annotated directly (3):
- MIR221 (microRNA 221): involved in, IMP (part of platelet-derived growth factor receptor signaling pathway; occurs in smooth muscle cell of the pulmonary artery) PMID:19088079
- MIR214 (microRNA 214): involved in, IDA (occurs in smooth muscle cell of the pulmonary artery) PMID:27144530
- PDGFB (platelet derived growth factor subunit B): involved in, IDA (occurs in smooth muscle cell of the pulmonary artery) PMID:19088079
